Organism: Mus musculus
Source: miEAA, GO Annotations indirect mature

microRNAs (118):
- mmu-let-7b-5p
- mmu-miR-106a-5p
- mmu-miR-106b-5p
- mmu-miR-1192
- mmu-miR-1199-5p
- mmu-miR-124-3p
- mmu-miR-1264-3p
- mmu-miR-129-1-3p
- mmu-miR-129-2-3p
- mmu-miR-129-5p
- mmu-miR-136-5p
- mmu-miR-149-5p
- mmu-miR-150-5p
- mmu-miR-155-5p
- mmu-miR-15a-5p
- mmu-miR-17-5p
- mmu-miR-181a-5p
- mmu-miR-185-5p
- mmu-miR-188-3p
- mmu-miR-1894-5p
- mmu-miR-1896
- mmu-miR-1897-5p
- mmu-miR-1912-3p
- mmu-miR-194-5p
- mmu-miR-1953
- mmu-miR-19b-3p
- mmu-miR-1b-5p
- mmu-miR-20a-5p
- mmu-miR-20b-5p
- mmu-miR-210-3p
- mmu-miR-21a-5p
- mmu-miR-23a-3p
- mmu-miR-24-3p
- mmu-miR-26a-5p
- mmu-miR-290a-5p
- mmu-miR-292a-5p
- mmu-miR-297b-3p
- mmu-miR-29b-3p
- mmu-miR-301b-3p
- mmu-miR-3057-3p
- mmu-miR-3064-5p
- mmu-miR-3072-3p
- mmu-miR-3074-2-3p
- mmu-miR-3078-5p
- mmu-miR-3085-3p
- mmu-miR-3087-3p
- mmu-miR-30e-5p
- mmu-miR-324-3p
- mmu-miR-329-3p
- mmu-miR-335-3p
- mmu-miR-340-5p
- mmu-miR-343
- mmu-miR-344d-3p
- mmu-miR-344e-3p
- mmu-miR-345-5p
- mmu-miR-3470b
- mmu-miR-3473a
- mmu-miR-3473c
- mmu-miR-34b-3p
- mmu-miR-34b-5p
- mmu-miR-362-3p
- mmu-miR-362-5p
- mmu-miR-377-3p
- mmu-miR-381-3p
- mmu-miR-382-5p
- mmu-miR-3969
- mmu-miR-410-3p
- mmu-miR-425-5p
- mmu-miR-450b-5p
- mmu-miR-452-3p
- mmu-miR-466a-3p
- mmu-miR-466b-3p
- mmu-miR-466c-3p
- mmu-miR-466d-3p
- mmu-miR-466d-5p
- mmu-miR-466e-3p
- mmu-miR-466f-3p
- mmu-miR-466g
- mmu-miR-466h-3p
- mmu-miR-466h-5p
- mmu-miR-466i-3p
- mmu-miR-466i-5p
- mmu-miR-466j
- mmu-miR-466k
- mmu-miR-466l-3p
- mmu-miR-466l-5p
- mmu-miR-466m-3p
- mmu-miR-466m-5p
- mmu-miR-466n-5p
- mmu-miR-466o-3p
- mmu-miR-466p-3p
- mmu-miR-467g
- mmu-miR-495-3p
- mmu-miR-5101
- mmu-miR-5126
- mmu-miR-5127
- mmu-miR-532-3p
- mmu-miR-539-3p
- mmu-miR-541-5p
- mmu-miR-574-5p
- mmu-miR-590-3p
- mmu-miR-592-5p
- mmu-miR-669c-5p
- mmu-miR-669f-3p
- mmu-miR-669h-3p
- mmu-miR-669k-3p
- mmu-miR-669m-3p
- mmu-miR-669m-5p
- mmu-miR-669n
- mmu-miR-669o-5p
- mmu-miR-682
- mmu-miR-758-3p
- mmu-miR-7b-5p
- mmu-miR-873a-5p
- mmu-miR-876-5p
- mmu-miR-882
- mmu-miR-9-5p
- mmu-miR-93-5p

microRNA set: protein K48-linked ubiquitination (GO:0070936)
